regulation of cellular response to heat
Homo sapiens, Gene Ontology annotations

Any process that modulates the frequency, rate or extent of cellular response to heat.

Identifier: GO:1900034
Synonyms: regulation of cellular response to heat stress
Parent terms: is a regulation of cellular response to stress
Regulates: regulates cellular response to heat
Child terms with annotated genes: positive regulation of cellular response to heat (1)
Aspect: biological process
Evidence codes: IDA direct assay; IEA electronic annotation; IMP mutant phenotype; ISS sequence or structural similarity; TAS traceable author statement

Genes annotated directly (5):
- CHORDC1 (cysteine and histidine rich domain containing 1): involved in, ISS; IEA
- CREBBP (CREB binding lysine acetyltransferase): involved in, TAS; IEA
- EP300 (EP300 lysine acetyltransferase): involved in, TAS; IEA
- HSF1 (heat shock transcription factor 1): involved in, IDA PMID:11583998
- MAPT (microtubule associated protein tau): involved in, IMP (occurs in neuron) PMID:21131359

Genes annotated directly: involved in, TAS (10):
- DNAJC2 (DnaJ heat shock protein family (Hsp40) member C2)
- ATM (ATM serine/threonine kinase)
- DNAJC7 (DnaJ heat shock protein family (Hsp40) member C7)
- SIRT1 (sirtuin 1)
- DNAJB1 (DnaJ heat shock protein family (Hsp40) member B1)
- ATR (ATR checkpoint kinase)
- MTOR (mechanistic target of rapamycin kinase)
- DNAJB6 (DnaJ heat shock protein family (Hsp40) member B6)
- GSK3B (glycogen synthase kinase 3 beta)
- MAPKAPK2 (MAPK activated protein kinase 2)

Further genes annotated to more specific terms (1):
- IER5 (immediate early response 5)
